Organism: Homo sapiens
Source: Harmonizome dataset DGIdb Drug Targets 2026
Set type: drug
Association: protein-drug associations by data aggregation and curation
Measurement: association by data aggregation

Genes (9):
FGF6, KCNA1, HSPA8, MYOD1, LIF, SCN4A, BCHE, NRG1, TNF

Set: BUPIVACAINE HYDROCHLORIDE
Link: https://dgidb.org/results?searchType=drug&searchTerms=BUPIVACAINE HYDROCHLORIDE
